# endoplasmic reticulum organization (GO:0007029)

Organism: Drosophila melanogaster
Source: FlyEnrichr library GO Biological Process 2018
Set type: genes annotated to a Gene Ontology biological process

Genes (20):
Sar1, Arl1, Tango5, atl, CG32087, Sec24CD, wol, Sec16, Sec31, ergic53, jagn, Rtnl1, msps, CG5510, ari-1, Sec23, Marf, pcx, TER94, CG9853
